Organism: Homo sapiens
Source: Harmonizome dataset ENCODE Transcription Factor Binding Site Profiles (part 1 of 3)
Set type: transcription factor binding site profile
Association: gene-transcription factor binding site profile associations by binding of transcription factor near transcription start site of gene in cell line
Measurement: transcription factor DNA-binding by ChIP-seq

Genes (7303):
AAAS, AACS, AAGAB, AAK1, AAMDC, AANAT, AARS1, AARS2, AARSD1, AASDH, AATF, ABCA15P, ABCA17P, ABCA2, ABCA3, ABCA7, ABCB10, ABCB6, ABCB8, ABCB9, ABCC10, ABCC5, ABCD3, ABCF2, ABCF3,
ABCG2, ABHD1, ABHD11, ABHD12, ABHD15, ABHD18, ABHD2, ABHD4, ABHD5, ABHD6, ABI2, ABO, ABR, ABRACL, ABT1, ABTB2, ACAA1, ACAA2, ACACA, ACAD10, ACAD8, ACADM, ACAP2, ACAP3, ACAT1,
ACAT2, ACBD3, ACBD4, ACBD5, ACBD6, ACE, ACHE, ACIN1, ACOT13, ACOT7, ACOT8, ACOT9, ACOX1, ACOX3, ACP2, ACP5, ACSF2, ACSF3, ACSL1, ACSL3, ACSM4, ACTB, ACTG1, ACTL10, ACTL6B,
ACTL8, ACTN1, ACTN3, ACTN4, ACTR10, ACTR3, ACTR3B, ACTR3C, ACTR6, ACVR1, ACVR2A, ACVR2B, ACVRL1, ACY1, ADAM15, ADAM17, ADAM3A, ADAM9, ADAMTS14, ADAMTS3, ADAMTS4, ADAMTS7, ADAMTSL2, ADAMTSL4, ADAMTSL5,
ADARB1, ADAT2, ADAT3, ADCK2, ADCK5, ADCY3, ADCYAP1, ADD1, ADD2, ADD3, ADGRB3, ADGRF3, ADGRG6, ADGRG7, ADGRL1, ADH5, ADIPOR1, ADISSP, ADK, ADNP, ADO, ADPGK, ADPRM, ADPRS, ADRA2B,
ADRM1, ADSL, ADSS1, ADSS2, AEBP2, AFAP1, AFDN, AFDN-DT, AFF1, AFF4, AFG2A, AFG3L1P, AFG3L2, AFMID, AGAP3, AGBL3, AGFG1, AGFG2, AGGF1, AGK, AGL, AGO1, AGPAT2, AGPAT3, AGPAT5,
AGPS, AGRN, AGTPBP1, AGTRAP, AHCTF1, AHCY, AHCYL1, AHCYL2, AHDC1, AHI1, AHI1-DT, AHNAK, AHSA2P, AIDA, AIF1L, AIFM2, AIG1, AIM2, AIMP2, AIP, AIRIM, AJUBA, AK2, AK4, AK7,
AK8, AKAIN1, AKAP1, AKAP10, AKAP8, AKAP8L, AKAP9, AKIRIN1, AKIRIN2, AKR1A1, AKR7A2, AKT1, AKT2, ALAD, ALDH1A2, ALDH1B1, ALDH3B1, ALDH5A1, ALDOA, ALDOC, ALG1, ALG13, ALG2, ALG3, ALG5,
ALG6, ALG8, ALG9, ALKBH2, ALKBH4, ALKBH5, ALKBH6, ALKBH7, ALLC, ALMS1, ALPL, ALYREF, AMD1, AMDHD2, AMER3, AMFR, AMIGO1, AMIGO2, AMN1, AMOTL1, AMPD2, AMZ2, AMZ2P1, ANAPC11, ANAPC16,
ANAPC2, ANAPC5, ANG, ANGEL1, ANGEL2, ANGPTL4, ANK1, ANKEF1, ANKH, ANKHD1, ANKHD1-EIF4EBP3, ANKLE1, ANKLE2, ANKMY2, ANKRD10, ANKRD11, ANKRD12, ANKRD13A, ANKRD13B, ANKRD13D, ANKRD16, ANKRD17, ANKRD18DP, ANKRD20A11P, ANKRD20A4P,
ANKRD26, ANKRD28, ANKRD30BL, ANKRD31, ANKRD33B, ANKRD37, ANKRD40, ANKRD45, ANKRD50, ANKRD52, ANKRD63, ANKRD9, ANKS1A, ANKS3, ANKS6, ANLN, ANO10, ANO6, ANO8, ANP32A, ANP32B, ANP32E, ANPEP, ANTKMT, ANTXR2,
ANXA11, ANXA2, ANXA2R, ANXA4, ANXA5, ANXA6, ANXA7, AP1G1, AP1M1, AP1S1, AP1S2, AP2A1, AP2A2, AP2M1, AP2S1, AP3B1, AP3B2, AP3D1, AP3M1, AP3M2, AP3S1, AP3S2, AP4B1, AP4E1, AP4M1,
AP5Z1, APBA3, APBB3, APC2, APEH, APH1B, APIP, APLF, APLP1, APLP2, APOA1, APOBEC3B, APOBEC3C, APOC1, APOC2, APOC4, APOC4-APOC2, APOLD1, APOM, APOO, APRT, AQP10, AQP11, AQP3, AQP8,
ARAP1, ARAP3, ARCN1, ARF1, ARF4, ARF5, ARF6, ARFGAP1, ARFGAP2, ARFGAP3, ARFGEF1, ARFRP1, ARG2, ARGFXP2, ARHGAP1, ARHGAP10, ARHGAP12, ARHGAP18, ARHGAP22, ARHGAP33, ARHGAP4, ARHGAP45, ARHGDIA, ARHGDIG, ARHGEF1,
ARHGEF10, ARHGEF11, ARHGEF12, ARHGEF16, ARHGEF2, ARHGEF25, ARID1A, ARID1B, ARID2, ARID3A, ARID3B, ARIH1, ARIH2, ARIH2OS, ARK2N, ARL15, ARL16, ARL2, ARL2-SNX15, ARL3, ARL4A, ARL6IP1, ARL6IP4, ARL6IP6, ARL8A,
ARL8B, ARMC10, ARMC2, ARMC5, ARMC6, ARMC7, ARMH4, ARNT, ARPC1A, ARPC1B, ARPC2, ARPC4, ARPC4-TTLL3, ARPC5, ARPC5L, ARRB1, ARRB2, ARRDC1, ARRDC2, ARRDC3, ART5, ARV1, ARVCF, ASAH1, ASAP2,
ASAP3, ASB1, ASB13, ASB16-AS1, ASB3, ASB6, ASB8, ASCC1, ASCL2, ASF1A, ASF1B, ASH1L, ASH2L, ASIC1, ASIC4, ASL, ASNS, ASPH, ASPHD1, ASPSCR1, ASRGL1, ASXL1, ATAD2, ATAD2B, ATAD3A,
ATAD3B, ATAD5, ATF1, ATF5, ATF6, ATF6B, ATF7, ATF7IP2, ATG10, ATG101, ATG12, ATG16L2, ATG2A, ATG4B, ATG4D, ATG5, ATG7, ATIC, ATL1, ATL2, ATL3, ATM, ATMIN, ATOSA, ATOSB,
ATOX1, ATP11A, ATP1A1, ATP1A1-AS1, ATP1A3, ATP1B1, ATP1B2, ATP1B3, ATP2A1, ATP2A2, ATP2A3, ATP2B4, ATP5F1D, ATP5F1E, ATP5MC2, ATP5MC3, ATP5ME, ATP5MG, ATP5MJ, ATP5PD, ATP5PF, ATP6V0A1, ATP6V0A2, ATP6V0B, ATP6V0C,
ATP6V0D1, ATP6V0E2, ATP6V1B2, ATP6V1C1, ATP6V1E1, ATP6V1G2, ATP6V1H, ATP7A, ATP8A1, ATP8B2, ATP8B3, ATPAF1, ATPSCKMT, ATR, ATRAID, ATRN, ATXN1L, ATXN2, ATXN2L, ATXN3, ATXN7L2, ATXN7L3, AUH, AUNIP, AUP1,
AURKAIP1, AVEN, AXDND1, AXIN1, AXIN2, AXL, AZIN1, B2M, B3GALNT2, B3GALT4, B3GALT6, B3GAT2, B3GAT3, B3GLCT, B3GNT1, B3GNT2, B3GNT3, B3GNT4, B4GALNT1, B4GALT2, B4GALT3, B4GALT5, BACC1, BACH1, BAD,
BAG1, BAG2, BAG3, BAHCC1, BAHD1, BAIAP2, BAIAP2L1, BAIAP3, BAMBI, BANF1, BANP, BARD1, BARHL1, BATF2, BAX, BAZ1A, BAZ1B, BAZ2A, BAZ2B, BBC3, BBLN, BBOF1, BBS5, BBS7, BBS9,
BBX, BCAP29, BCAS4, BCAT1, BCAT2, BCCIP, BCDIN3D, BCKDHA, BCKDK, BCL2, BCL2L1, BCL2L11, BCL2L12, BCL2L13, BCL2L2, BCL2L2-PABPN1, BCL6, BCL6B, BCL7A, BCL7B, BCL7C, BCL9L, BCOR, BCR, BCRP2,
BCRP3, BECN1, BEND3, BEND6, BET1L, BFAR, BHLHA15, BHLHE40, BICD1, BICD2, BICDL1, BICDL3P, BID, BIRC2, BIRC5, BIRC6, BIRC7, BIVM, BKGD, BLCAP, BLMH, BLOC1S1, BLOC1S1-RDH5, BLOC1S3, BLOC1S4,
BLOC1S5, BLOC1S5-TXNDC5, BLTP2, BLTP3A, BLVRB, BMF, BMI1, BMP1, BMP2K, BMP8A, BMP8B, BMPR1A, BMS1, BMS1P4, BNIP3, BNIP3L, BOD1, BOLA3, BOLA3-DT, BOP1, BPHL, BPI, BPNT2, BPTF, BRAF,
BRAP, BRAT1, BRCC3, BRD3OS, BRD8, BRD9, BRI3BP, BRICD5, BRIX1, BRK1, BRMS1, BROX, BRPF1, BRSK1, BRWD1, BRWD1-AS1, BSDC1, BSG, BSN, BSN-DT, BST2, BTBD1, BTBD19, BTF3, BTF3L4,
BTG1, BTG2, BTG3, BTK, BUD13, BUD23, BYSL, BZW1, BZW2, C10orf71, C10orf88, C10orf95, C11orf21, C11orf24, C11ORF48, C11orf65, C11orf68, C11orf96, C12orf57, C14orf119, C14orf39, C15orf61, C16orf46, C16orf86, C17orf75,
C18ORF21, C18orf32, C19orf12, C19orf25, C19orf33, C19orf47, C19orf48P, C19orf53, C19orf73, C1GALT1, C1GALT1C1, C1orf122, C1orf159, C1orf174, C1orf216, C1orf220, C1orf35, C1orf52, C1orf53, C1QL4, C1RL, C1RL-AS1, C20orf203, C21orf58, C21orf91,
C22orf23, C22orf39, C22orf46P, C2CD2, C2CD2L, C2CD5, C2orf42, C2orf68, C2orf76, C3orf18, C3orf52, C3orf70, C3orf80, C4orf46, C5orf24, C6orf120, C6orf52, C6orf89, C7orf25, C8orf33, C8orf44, C8orf44-SGK3, C8orf58, C8orf82, C9orf40,
C9orf43, C9orf50, C9orf78, CA1, CA11, CA14, CA5BP1, CA8, CAB39, CABP1, CACFD1, CACNA1B, CACNA1E, CACNA1H, CACNA1S, CACNB1, CACNB3, CACNG3, CACTIN-AS1, CACUL1, CACYBP, CAD, CAGE1, CAHM, CALB1,
CALB2, CALM1, CALM2, CALM3, CALR, CALU, CALY, CAMK1D, CAMK2G, CAMK2N1, CAMK2N2, CAMK4, CAMKK1, CAMKK2, CAMKMT, CAMLG, CAMSAP1, CAMSAP2, CAMTA1, CAMTA2, CAND1, CAND2, CANX, CAP1, CAPN1,
CAPN15, CAPN5, CAPN7, CAPNS1, CAPRIN1, CAPRIN2, CAPS2, CAPZA2, CAPZB, CARD10, CARD11, CARD19, CARD9, CARHSP1, CARINH, CARM1, CARNMT1, CARS1, CARS2, CASC3, CASD1, CASKIN1, CASKIN2, CASP2, CASP3,
CASP6, CASP7, CASP9, CASS4, CAST, CASTOR3P, CAT, CATSPER2P1, CATSPERD, CATSPERZ, CAV1, CAV2, CAVIN1, CBARP, CBFA2T2, CBFA2T3, CBFB, CBL, CBLL1, CBS, CBX1, CBX3, CBX3P2, CBX4, CC2D1B,
CC2D2B, CCAR1, CCAR2, CCDC106, CCDC107, CCDC110, CCDC112, CCDC116, CCDC117, CCDC12, CCDC124, CCDC126, CCDC127, CCDC136, CCDC142, CCDC148, CCDC159, CCDC167, CCDC180, CCDC191, CCDC22, CCDC24, CCDC25, CCDC28B, CCDC32,
CCDC34, CCDC40, CCDC42, CCDC43, CCDC47, CCDC50, CCDC57, CCDC59, CCDC6, CCDC63, CCDC7, CCDC71L, CCDC78, CCDC8, CCDC82, CCDC83, CCDC85B, CCDC85C, CCDC86, CCDC88A, CCDC88B, CCDC9, CCDC92, CCDC97, CCL24,
CCNA2, CCNB1, CCNC, CCND1, CCND2, CCND3, CCNDBP1, CCNE2, CCNF, CCNG2, CCNI, CCNL1, CCNL2, CCNT1, CCNT2, CCPG1, CCR10, CCRL2, CCSAP, CCSER2, CCT4, CCT5, CCT6A, CCT6A2P, CCT7,
CCT8, CD151, CD164, CD2AP, CD320, CD33, CD3D, CD3G, CD40, CD46, CD52, CD55, CD58, CD59, CD63, CD68, CD81, CD99P1, CDC14A, CDC16, CDC25B, CDC26, CDC27, CDC34, CDC37,
CDC37L1, CDC40, CDC42, CDC42BPA, CDC42BPB, CDC42BPG, CDC42EP1, CDC42EP2, CDC42EP4, CDC42SE1, CDC42SE2, CDC45, CDC5L, CDC7, CDC73, CDCA2, CDCA4, CDCA7, CDCA8, CDH24, CDHR2, CDIP1, CDIPT, CDK1, CDK10,
CDK13, CDK16, CDK17, CDK19, CDK2AP1, CDK4, CDK5, CDK5RAP1, CDK5RAP3, CDK6, CDK7, CDK9, CDKL3, CDKN1C, CDKN2C, CDKN2D, CDNF, CDR2L, CDRT15P3, CDS1, CDS2, CDT1, CEBPA, CEBPB, CEBPD,
CEBPE, CEBPG, CEBPZ, CELA2A, CELF1, CELF3, CELF4, CELF6, CELSR2, CELSR3, CEMIP, CEMP1, CENATAC, CEND1, CENPB, CENPBD1P, CENPM, CENPN, CENPO, CENPP, CENPQ, CENPS, CENPS-CORT, CENPT, CENPU,
CENPW, CEP104, CEP120, CEP131, CEP135, CEP164, CEP170, CEP19, CEP192, CEP250, CEP43, CEP57, CEP57L1, CEP68, CEP72, CEP83, CEP85, CEP85L, CEP89, CEP95, CERCAM, CERS1, CERS2, CERS4, CERS5,
CERS6, CERT1, CES2, CETN2, CFAP119, CFAP184, CFAP20, CFAP210, CFAP263, CFAP276, CFAP298, CFAP299, CFAP36, CFAP410, CFAP418, CFAP52, CFAP57, CFAP69, CFAP77, CFAP97, CFAP97D1, CFD, CFDP1, CFL1, CFLAR,
CGB1, CGB7, CHAC1, CHAF1A, CHAF1B, CHAMP1, CHCHD1, CHCHD10, CHCHD2, CHCHD3, CHCHD4, CHD1L, CHD2, CHD3, CHD6, CHD9, CHEK2, CHERP, CHGA, CHGB, CHIC2, CHKA, CHLSN, CHMP1A, CHMP2A,
CHMP4B, CHMP5, CHN1, CHP1, CHP2, CHPF2, CHPT1, CHRAC1, CHRDL1, CHRNA5, CHRNB2, CHST10, CHST11, CHST12, CHST14, CHST2, CHSY1, CHTF18, CHTF8, CHTOP, CHUK, CIAO2A, CIAO2B, CIAO3, CIB1,
CIB2, CIBAR1, CIBAR1-DT, CIC, CIDECP1, CILK1, CILP, CIMAP1B, CIMIP5, CIP2A, CIRBP, CIRBP-AS1, CISD1, CISD2, CISD3, CISH, CITED2, CITED4, CIZ1, CKAP2, CKAP2L, CKAP5, CKB, CLASP2, CLCC1,
CLCF1, CLCN2, CLCN3, CLCN6, CLCN7, CLDN6, CLDN7, CLDND2, CLEC11A, CLGN, CLIC2, CLIC3, CLIC4, CLINT1, CLIP1, CLIP2, CLK1, CLK4, CLN3, CLN6, CLOCK, CLPP, CLPTM1, CLPTM1L, CLSPN,
CLTB, CLTC, CLTCL1, CLUH, CLUL1, CLVS1, CMAS, CMBL, CMC1, CMC2, CMC4, CMIP, CMKLR1, CMPK1, CMTM3, CMTM4, CMTM6, CMTR1, CMTR2, CNBP, CNDP2, CNIH4, CNKSR3, CNN2, CNNM3,
CNOT10, CNOT3, CNOT4, CNOT6L, CNOT7, CNOT8, CNP, CNPPD1, CNPY3, CNST, CNTROB, COA6, COA7, COASY, COG1, COG5, COIL, COL15A1, COL16A1, COL18A1, COL1A1, COL20A1, COL5A3, COL6A4P1, COL6A5,
COL7A1, COL9A2, COLEC11, COLEC12, COLGALT1, COLGALT2, COMMD2, COMMD3, COMMD3-BMI1, COMMD7, COMP, COMT, COMTD1, COP1, COPA, COPB1, COPE, COPG2, COPRS, COPS2, COPS3, COPS4, COPS6, COPS7B, COQ2,
COQ4, COQ6, COQ7, COQ8A, COQ8B, CORO1A, CORO1C, CORO2A, CORO7, CORO7-PAM16, COTL1, COX10, COX11, COX14, COX15, COX16, COX19, COX20, COX5A, COX7A2L, COX8A, COXFA4L2, CPEB1, CPEB2, CPED1,
CPLANE2, CPLX1, CPLX2, CPLX3, CPNE1, CPNE2, CPNE4, CPNE5, CPNE7, CPNE8, CPNE9, CPPED1, CPSF1, CPSF3, CPSF4, CPSF7, CPT1A, CPTP, CPZ, CR1L, CRABP2, CRACR2A, CRACR2B, CRADD, CRAMP1,
CRB2, CRB3, CRBN, CRCP, CREB3, CREB3L1, CREB3L2, CREB3L4, CREBBP, CREBRF, CREG1, CRELD1, CREM, CRIP2, CRIPT, CRKL, CRLF3, CRLS1, CRNDE, CRPPA, CRTAP, CRYAA, CRYAB, CRYBB1, CRYBB2P1,
CRYL1, CRYM, CRYZL1, CS, CSAD, CSGALNACT2, CSK, CSKMT, CSNK1D, CSNK1E, CSNK1G1, CSNK1G2, CSPP1, CSRNP1, CSRNP2, CSRP1, CSTB, CSTF3, CSTPP1, CTBP1, CTBP1-DT, CTBP2, CTC1, CTCF, CTCFL,
CTDNEP1, CTDP1, CTDSP1, CTDSP2, CTDSPL, CTDSPL2, CTF1, CTHRC1, CTIF, CTNNA1, CTNNAL1, CTNNB1, CTPS1, CTSA, CTSB, CTSC, CTSH, CTSL, CTSV, CTSZ, CTTN, CTU2, CTXN1, CUEDC2, CUL1,
CUL4A, CUL5, CUL7, CUL9, CUTA, CUTC, CUX1, CWC25, CWC27, CXCL2, CXCL3, CXorf58, CXXC1, CXXC5, CYB561, CYB561D1, CYB561D2, CYB5B, CYB5D1, CYB5R4, CYBA, CYBC1, CYBRD1, CYC1, CYFIP1,
CYP20A1, CYP2R1, CYP2S1, CYP3A5, CYP4V2, CYP51A1, CYREN, CYRIB, CYSRT1, CYSTM1, CYTH1, CZIB, D2HGDH, DAAM1, DAB2, DACT3, DAD1, DAG1, DAGLA, DAGLB, DALRD3, DAND5, DAP, DAPK1, DAPK2,
DARS1, DAZAP1, DBF4, DBF4B, DBI, DBNDD1, DBNDD2, DBP, DBX1, DCAF10, DCAF11, DCAF12, DCAF17, DCAF5, DCAF6, DCAF7, DCBLD1, DCK, DCLRE1B, DCLRE1C, DCP1A, DCPH1, DCTD, DCTN5, DCTN6,
DCTPP1, DCUN1D2, DCUN1D3, DCUN1D4, DCXR, DDAH2, DDB1, DDB2, DDHD2, DDI2, DDIAS, DDIT3, DDIT4, DDN, DDOST, DDX1, DDX18, DDX20, DDX21, DDX31, DDX39A, DDX39B, DDX3X, DDX41, DDX42,
DDX46, DDX49, DDX5, DDX51, DDX54, DDX55, DDX59, DDX6, DEAF1, DECR1, DECR2, DEDD, DEDD2, DEF6, DEF8, DEGS1, DEK, DELE1, DENND1B, DENND2C, DENND3, DENND4A, DENND4B, DENND5B, DENND6A,
DENND6B, DENR, DEPDC1B, DEPDC7, DERL1, DERL3, DESI2, DET1, DEXI, DFFA, DFFB, DGAT1, DGAT2, DGCR2, DGCR5, DGCR6, DGCR6L, DGCR8, DGKD, DGKE, DGKQ, DHCR24, DHCR7, DHDDS, DHODH,
DHPS, DHRS1, DHRS11, DHRS12, DHRS13, DHRS3, DHRS7B, DHTKD1, DHX15, DHX33, DHX36, DHX37, DHX38, DHX40, DHX8, DHX9, DIABLO, DIAPH1, DIAPH3, DIDO1, DIP2A, DIPK1A, DIPK1B, DIPK2A, DIRAS1,
DIS3L2, DISP2, DISP3, DIXDC1, DKFZP434A062, DKKL1, DLD, DLEU2, DLG5, DLK2, DLL3, DLL4, DLX1, DLX2, DLX4, DMAC1, DMAC2L, DMAP1, DMBX1, DMC1, DMRTC2, DMTF1, DMTN, DMXL1, DMXL2,
DNA2, DNAAF1, DNAAF10, DNAAF19, DNAAF2, DNAAF5, DNAAF8, DNAAF9, DNAH14, DNAJA1, DNAJB1, DNAJB12, DNAJB14, DNAJB2, DNAJB5, DNAJB6, DNAJB9, DNAJC1, DNAJC10, DNAJC11, DNAJC13, DNAJC16, DNAJC18, DNAJC2, DNAJC22,
DNAJC25, DNAJC25-GNG10, DNAJC28, DNAJC30, DNAJC4, DNAJC5, DNAJC7, DNAJC9, DNAJC9-AS1, DNASE2, DNLZ, DNM1, DNM1L, DNM2, DNMBP, DNMT1, DNMT3B, DNPEP, DNPH1, DNTTIP1, DOCK11, DOCK4, DOCK8, DOCK8-AS1, DOK3,
DOLK, DOLPP1, DONSON, DOP1A, DOT1L, DPAGT1, DPF1, DPH1, DPH2, DPH3, DPH6, DPH7, DPM3, DPP3, DPP7, DPP8, DPP9, DPY19L1, DPY19L2P3, DPY19L3, DPY19L4, DPYSL4, DR1, DRAM1, DRAP1,
DRC4, DRC5, DRC8, DRC9, DRG1, DRG2, DSC2, DSCC1, DSE, DSG2, DSN1, DSP, DSTN, DSTYK, DTNB, DTNBP1, DTWD1, DTX4, DUS1L, DUS3L, DUS4L, DUSP1, DUSP13B, DUSP14, DUSP22,
DUSP23, DUSP28, DUSP3, DUSP7, DUSP8, DUSP9, DVL1, DVL2, DVL3, DXO, DYM, DYNC1H1, DYNC1I1, DYNC1LI2, DYNC2I1, DYNC2I2, DYNLL1, DYNLL2, DYNLRB1, DYNLT2, DYNLT2B, DYNLT4, DYRK1A, DYRK1B, DYRK2,
DYRK3, DYSF, DZIP1L, DZIP3, E2F1, E2F2, E2F3, E2F4, E2F5, E2F6, E2F8, E4F1, EAF1, EARS2, EBAG9, EBF1, EBI3, EBNA1BP2, ECD, ECE1, ECE2, ECH1, ECI1, ECI2, ECM1,
ECPAS, ECSIT, EDARADD, EDC3, EDC4, EDEM1, EDEM2, EDEM3, EDN1, EEA1, EED, EEF1A1, EEF1A2, EEF1AKMT2, EEF1AKMT3, EEF1D, EEF1E1, EEF1E1-BLOC1S5, EEF2K, EEFSEC, EEIG1, EEIG2, EEPD1, EFCAB13, EFCAB7,
EFEMP2, EFHC2, EFHD2, EFL1, EFNA1, EFNA2, EFNA3, EFNA4, EFR3A, EFTUD2, EGFL7, EGR1, EGR2, EGR3, EGR4, EHBP1L1, EHD1, EHF, EI24, EID2B, EIF1, EIF1AD, EIF1B, EIF2AK1, EIF2AK4,
EIF2B1, EIF2B3, EIF2B4, EIF2B5, EIF2D, EIF2S3, EIF3A, EIF3B, EIF3G, EIF3I, EIF3J, EIF3M, EIF4A2, EIF4A3, EIF4E, EIF4E1B, EIF4E2, EIF4EBP1, EIF4EBP2, EIF4EBP3, EIF4ENIF1, EIF4G1, EIF4G3, EIF4H, EIF5,
EIF5A2, EIF5B, EIF6, EIPR1, ELAC1, ELAPOR1, ELAPOR2, ELAVL3, ELF4, ELK1, ELK4, ELL, ELMOD3, ELOA, ELOF1, ELOVL1, ELOVL2, ELOVL5, ELOVL6, ELP2, ELP5, ELP6, EMC1, EMC10, EMC3,
EMC4, EMC6, EMC9, EME2, EML2, EML3, EML6, EMP3, EMSY, EMX1, ENC1, ENDOD1, ENDOV, ENGASE, ENKD1, ENKUR, ENO1, ENO1-AS1, ENO2, ENO3, ENOPH1, ENOSF1, ENSA, ENTPD4, ENTPD5,
ENTPD7, ENTPD8, ENTR1, ENTREP3, EOLA1, EP400, EP400P1, EPAS1, EPB41, EPB41L2, EPB41L4A, EPB41L4B, EPB41L5, EPB42, EPC1, EPC2, EPCIP-AS1, EPDR1, EPHA10, EPHB4, EPHB6, EPHX2, EPM2A, EPN2, EPN3,
EPOP, EPOR, EPRS1, EPS15, EPS8L2, ERBB3, ERBIN, ERC1, ERCC1, ERCC5, ERCC6, ERCC6L2, ERCC6L2-AS1, ERF, ERGIC1, ERI1, ERI2, ERICH1, ERLEC1, ERLIN2, ERMARD, ERMN, ERMP1, ERN1, ERO1A,
ERP29, ERRFI1, ESAM, ESCO1, ESCO2, ESPL1, ESPN, ESR2, ESRRA, ESS2, ESYT1, ESYT2, ETFA, ETFB, ETFDH, ETS2, ETV2, ETV3, ETV4, ETV5, ETV6, EVA1B, EWSR1, EXD1, EXD2,
EXD3, EXO1, EXOC2, EXOC3, EXOC3-AS1, EXOC3L1, EXOC3L4, EXOG, EXOSC3, EXOSC4, EXOSC5, EXOSC6, EXOSC7, EXOSC8, EXPH5, EXTL3, EZH1, EZH2, EZR, F10, F11R, F2RL3, FA2H, FAABTP, FAAP100,
FAAP24, FABP5P3, FADD, FADS1, FADS3, FAF1, FAF2, FAH, FAHD1, FAM117A, FAM117B, FAM120B, FAM131A, FAM131C, FAM133B, FAM135A, FAM13B, FAM149B1, FAM161B, FAM162A, FAM162B, FAM167B, FAM168B, FAM174C, FAM185A,
FAM193B, FAM199X, FAM20B, FAM216A, FAM220A, FAM222B, FAM227B, FAM234A, FAM241A, FAM241B, FAM24A, FAM24B, FAM24B-CUZD1, FAM3A, FAM3C, FAM41C, FAM47E, FAM53A, FAM53C, FAM76A, FAM76B, FAM78A, FAM78B, FAM89A, FAM89B,
FAM8A1, FAN1, FANCA, FANCC, FANCD2, FANCF, FANCI, FAR1, FARP2, FARS2, FASN, FASTK, FASTKD3, FASTKD4, FASTKD5, FAT1, FBF1, FBH1, FBL, FBLIM1, FBLN2, FBXL13, FBXL14, FBXL15, FBXL17,
FBXL20, FBXL6, FBXL8, FBXL9P, FBXO11, FBXO17, FBXO21, FBXO22, FBXO25, FBXO30, FBXO31, FBXO32, FBXO34, FBXO4, FBXO42, FBXO48, FBXO5, FBXO6, FBXO7, FBXW11, FBXW2, FBXW7, FBXW8, FCHO1, FCHSD1,
FCHSD2, FCSK, FDX1, FDX2, FECH, FEM1A, FEM1B, FEM1C, FERMT3, FFAR1, FGD2, FGD6, FGF19, FGF2, FGF22, FGF5, FGF9, FGFBP3, FGFR3, FGFR4, FGFRL1, FH, FHIP2B, FHL3, FHOD1,
FIBCD1, FIBP, FIS1, FITM2, FIZ1, FKBP15, FKBP1B, FKBP2, FKBP5, FKBP7, FKBP8, FKBP9, FKBPL, FKRP, FLII, FLJ33534, FLJ36000, FLJ42351, FLJ44511, FLNB, FLNC, FLOT2, FLT3LG, FLVCR1, FLVCR1-DT,
FLYWCH1, FLYWCH2, FMC1, FMNL1, FMNL3, FNBP1, FNBP1L, FNBP4, FNDC11, FNDC3A, FNDC3B, FNDC8, FNIP1, FNIP2, FNTA, FOS, FOSB, FOSL1, FOSL2, FOXA3, FOXD2, FOXH1, FOXJ1, FOXJ3, FOXK1,
FOXK2, FOXL2, FOXL2NB, FOXN2, FOXO3, FOXO4, FOXP1, FOXP4, FPGS, FPR3, FRAT1, FRAT2, FRG1, FRG1BP, FRK, FRMD8, FRS3, FRYL, FSAF1, FSCN1, FSD1L, FSTL3, FTCD, FTCDNL1, FTH1,
FTL, FTSJ1, FTSJ3, FUBP3, FUCA2, FUNDC2, FUOM, FURIN, FUS, FUT2BP, FUT4, FUT7, FUT8, FXN, FXYD5, FXYD7, FYCO1, FYN, FYTTD1, FZD4, FZD5, FZR1, G3BP1, G6PC3, GAA,
GAB1, GAB2, GABARAPL1, GABARAPL2, GABPA, GABPB1, GABPB1-IT1, GABPB2, GABRD, GAD1, GADD45A, GADD45B, GADD45G, GADD45GIP1, GAK, GAL3ST4, GALE, GALK1, GALK2, GALNS, GALNT11, GALNT12, GALNT16, GALNT2, GALNT4,
GALNT5, GAMT, GAN, GANAB, GAPDH, GAR1, GARIN5A, GARRE1, GARS1, GART, GAS5, GATA6, GATAD1, GATAD2A, GATAD2B, GATC, GATD1, GATD3, GBA1, GBA1LP, GBE1, GBX1, GCAT, GCC1, GCDH,
GCHFR, GCLC, GCLM, GCN1, GCSH, GDAP2, GDE1, GDF1, GDF11, GDF15, GDI2, GDPD1, GDPD5, GDPGP1, GEMIN5, GEMIN7, GEMIN8, GEMIN8P4, GET1, GET3, GET4, GFER, GFI1B, GFOD1, GFOD3P,
GFPT1, GFRA3, GFUS, GGA1, GGA2, GGACT, GGCT, GGCX, GGNBP2, GGT7, GID8, GINM1, GINS2, GIPR, GIT2, GJD3, GK5, GLB1, GLB1L, GLB1L2, GLCCI1, GLG1, GLI1, GLI4, GLIS2,
GLO1, GLOD4, GLRX2, GLRX5, GLTPD2, GLUD1, GLUL, GMCL1, GMDS, GMEB2, GMIP, GMNN, GMPPA, GMPR, GMPS, GNA11, GNA12, GNA13, GNAI3, GNAQ, GNAZ, GNB1, GNB1L, GNB2, GNB4,
GNG10, GNG5, GNL3L, GNPAT, GNPDA1, GNPDA2, GNPNAT1, GNPTG, GNRHR2, GNS, GOLGA1, GOLGA2, GOLGA3, GOLGA4, GOLGA7, GOLGA7B, GOLGA8A, GOLGA8B, GOLIM4, GOLM2, GOLPH3, GON7, GORASP1, GORASP2, GOT2,
GP1BB, GP6, GPAA1, GPAM, GPAT3, GPAT4, GPATCH11, GPATCH4, GPATCH8, GPBP1, GPBP1L1, GPC5, GPCPD1, GPD1L, GPHN, GPHRB, GPN2, GPN3, GPR107, GPR137, GPR137C, GPR146, GPR153, GPR155, GPR157,
GPR158, GPR180, GPR20, GPR3, GPR35, GPR37, GPR39, GPR63, GPR68, GPRIN1, GPS1, GPSM1, GPSM2, GPX4, GRB10, GRB2, GRHPR, GRIK5, GRIN1, GRIN2D, GRIN3B, GRINA, GRK4, GRK5, GRK6,
GRM2, GRM8, GRPEL1, GRPEL2, GRWD1, GSE1, GSN, GSPT1, GSR, GSTA4, GSTCD, GSTK1, GSTM4, GSTO1, GSTP1, GTF2B, GTF2E2, GTF2H3, GTF2H5, GTF2I, GTF2IRD1, GTF3C1, GTF3C4, GTF3C5, GTPBP10,
GTPBP3, GTPBP4, GUK1, GULP1, GUSB, GUSBP11, GUSBP2, GXYLT1, GXYLT2, GYG1, GYPA, GYPB, GYPC, GYS1, GZMM, H1-0, H1-10, H1-10-AS1, H1-2, H1-4, H19, H2AC12, H2AC25, H2AC4, H2AC6,
H2AC7, H2AX, H2AZ1, H2AZ2, H2BC12, H2BC26, H2BC4, H2BC5, H2BC7, H2BC9, H3-3A, H3C12, H3C2, H3C4, H3C7, H3P6, H4C2, H4C4, H4C5, H4C8, H4C9, H6PD, HACD1, HACD3, HACE1,
HACL2, HADH, HADHA, HADHB, HAGH, HAGHL, HAPSTR1, HARS1, HARS2, HAUS2, HAUS3, HAUS4, HAUS5, HBB, HBEGF, HBP1, HBQ1, HBZ, HCFC1R1, HCFC2, HCG11, HCG18, HCG25, HCN2, HCN3,
HCRT, HCST, HDAC1, HDAC11, HDAC2, HDAC3, HDAC5, HDAC6, HDAC7, HDDC2, HDDC3, HDGF, HDHD2, HDHD3, HDHD5-AS1, HDIP1, HEATR1, HEATR5A, HEATR5B, HEBP2, HECA, HECTD1, HECTD2, HECTD3, HELB,
HELLS, HELQ, HELZ, HEMK1, HEMK2, HERC1, HERC3, HERPUD1, HERPUD2, HES1, HES2, HES3, HES4, HES5, HES6, HEXA, HEXA-AS1, HEXB, HEXD, HEXIM1, HEY1, HEY2, HFE, HFM1, HGS

Set: HDAC2_K562_hg19_2
